# ALPL

Organism: Homo sapiens
Source: Harmonizome dataset DEPOD Substrates of Phosphatases
Set type: phosphatase
Association: substrate-phosphatase associations from curation of literature and protein informatics databases
Measurement: association by data aggregation

alkaline phosphatase, liver/bone/kidney. There are at least four distinct but related alkaline phosphatases: intestinal, placental, placental-like, and liver/bone/kidney (tissue non-specific). The first three are located together on chromosome 2, while the tissue non-specific form is located on chromosome 1. The product of this gene is a membrane bound glycosylated enzyme that is not expressed in any particular tissue and is, therefore, referred to as the tissue-nonspecific form of the enzyme. The exact physiological function of the alkaline phosphatases is not known. A proposed function of this form of the enzyme is matrix mineralization; however, mice that lack a functional form of this enzyme show normal skeletal development. This enzyme has been linked directly to hypophosphatasia, a disorder that is characterized by hypercalcemia and includes skeletal defects. The character of this disorder can vary, however, depending on the specific mutation since this determines age of onset and severity of symptoms. Alternatively spliced transcript variants have been described. [provided by RefSeq, Apr 2010] (NCBI Entrez Gene Database, 249)

Genes (2):
- H2AC13 (H2A clustered histone 13)
- BAD (BCL2 associated agonist of cell death)

Link: http://www.koehn.embl.de/depod/showp.php?gene=ALPL
